Organism: Homo sapiens
Source: miEAA, NPInter mature

microRNAs (10):
- hsa-miR-513a-3p
- hsa-miR-9-3p
- hsa-miR-525-3p
- hsa-miR-194-5p
- hsa-miR-520a-3p
- hsa-miR-32-3p
- hsa-miR-3156-5p
- hsa-miR-589-3p
- hsa-miR-513b-5p
- hsa-miR-125b-2-3p

microRNA set: C1orf173
